Organism: Caenorhabditis elegans
Source: WormBase anatomy annotations

Genes expressed here (6):
- R144.3 (C2H2-type domain-containing protein): WBPaper00040986
- myrf-2 (Myelin regulatory factor homolog 2, N-terminal): WBPaper00040986
- hcp-3 (Histone H3-like centromeric protein hcp-3): uncertain, WBPaper00005281
- ten-1 (EGF-like domain-containing protein;Teneurin-1;Tox-GHH domain-containing protein): WBPaper00025239
- elt-6 (Transcription factor elt-6): WBPaper00004833
- egl-18 (Putative transcription factor egl-18): WBPaper00004833

Structure: ABprppaaap
embryonic cell
Identifier: WBbt:0006666
Parent terms: is a apoptotic cell; is a embryonic cell
